# ZNF704 (zinc finger protein 704)

Organism: Homo sapiens
Source: ChIP-Atlas target genes
Method: ChIP-seq peaks within 1 kb of the transcription start site, averaged over public experiments; at most 1,000 genes are listed

Genes ranked by mean peak score (249):
KPNA2, TAF3, MIA3, ATP6V0D1, CCND3, LARP4, OXNAD1, DPH3, ABRACL, TIGAR, PEPD, PPIC, ABTB2, KLHL18, KIF9, IFRD2, PDK2, GART, CLCN7, TSEN15, VPS33A, SNX19, LTV1, WDR81, CRY1,
LRP6, SESN1, CEP57L1, MYBL2, VTI1B, CYP4F11, GBA1, TIGD1, EIF4E2, INTS12, GSTCD, HSPBAP1, MTHFD1L, PNPLA8, EXOC2, G6PC3, COMMD4, ADCK1, TEX19, LAMP1, HAGH, FAHD1, USP16, HES1, TMEM203,
NDOR1, WASHC2A, URB2, TAF5L, RAD51AP1, FERRY3, LIN52, ALDH6A1, RPUSD4, SIRAL1, C10orf88, UTP15, ANKRA2, FBXL17, ATP6V0B, NME1-NME2, NME1, WDR4, TTC1, WASHC2C, EEF2, GARS1, FANCD2, SPNS1, ANXA7,
ZMPSTE24, ZBTB17, AUNIP, ATXN10, VPS50, HEPACAM2, CHUK, RWDD1, DDX21, NMNAT1, LZIC, KAT6A, WASHC5, NSMCE2, PEMT, ANGEL2, MRPS15, PIK3R3, SLC36A1, EEF1E1, NAGK, PRKAB1, KIF18B, ATXN7, ABCF2,
GFM1, KAT5, POLR3G, MBLAC2, VAT1, NUDT2, KIF24, NUP50, ZNF566, FKBP1A, COL6A1, UNC13B, DDX5, ZNF527, ZNF565, ZNF146, SPRING1, RNFT2, DNAJC11, DNAJC10, BLOC1S1, UBE2QL1, RNASEH1, SRCAP, LOC730183,
KMT5B, NFE2L1, WDR62, THAP8, CASC3, RAB7B, COPS3, VARS1, TBC1D16, CCDC40, USP31, ARMC8, YARS1, S100PBP, RBM19, KIF23, TUBGCP6, GPATCH3, TAF13, MED1, MRPS11, MRPL46, ZNF778, STX18, PPRC1,
CNDP2, TRIP12, HNRNPAB, FBXO36, ZNF529, POLR2J3, YKT6, SPECC1, YAF2, TOM1, YOD1, SOX8, PFKFB2, LMF1, ZNF383, RPL27, HIF1A, NUP188, DOLK, ZCCHC24, EVI5, SLC38A7, BMAL1, DUSP3, CAND2,
CATSPERG, UBLCP1, DDX19B, AARS1, COA7, RNASEH2B, GSTO2, ZSCAN22, RANGAP1, BLOC1S2, TMEM248, RCAN1, NOC4L, DDX51, SHPK, CTNS, SLC43A2, RIMOC1, RMND1, DCPH1, WDHD1, TWNK, SOCS4, MRPL43, GTSE1,
LRRC59, ZNF561, SLC35B1, IPO13, ZNF410, FAABTP, NDUFAF2, ERCC8, HASPIN, DBF4B, ANO5, PDCD2L, FOXK1, SCAMP5, GPR137, FBXO27, SLC38A12, TAOK1, NAT9, RPLP1, CCDC186, NUF2, HCFC2, GLT8D2, ACTN2,
UBE2G2, PYCR2, ASGR2, ZNF382, CCDC187, CCDC66, C10orf143, AP1S2, DPP8, RRP12, ZNF181, KNOP1, C2orf42, ARFGEF2, EMC8, COX4I1, SPSB1, OSGEP, APEX1, THAP5, DNAJB9, CD300A, PSMD9, HPD
